Organism: Drosophila melanogaster
Source: Alliance of Genome Resources curated wild-type expression

Genes expressed here (102):
- Sap47 (Synapse-associated protein 47kD): (third instar larval stage, immunohistochemistry) PMID:21368063
- toe (twin of eyg): (embryonic stage 14, RNA in situ); (embryonic stage 13, RNA in situ); 2 more
- st (scarlet): (embryonic stage 15, RNA in situ); (embryonic stage 16, RNA in situ); 2 more
- twit (target of wit): (embryonic stage 13, RNA in situ); (third instar larval stage, RNA in situ) PMID:20652954; 4 more
- Rab9 (Rab9): (third instar larval stage, in situ reporter) PMID:22844416
- CG15097 (uncharacterized protein): (embryonic stage 14, RNA in situ); (embryonic stage 13, RNA in situ); 2 more
- betaTub60D (beta-Tubulin at 60D): (embryonic stage 16, immunohistochemistry) PMID:11333234; (embryonic stage 15, immunohistochemistry) PMID:11333234
- rdgC (retinal degeneration C): (embryonic stage 13, RNA in situ); (embryonic stage 14, RNA in situ); 2 more
- alpha-Spec (alpha Spectrin): (embryonic stage 14, RNA in situ); (embryonic stage 15, RNA in situ); 2 more
- Xport-A (exit protein of rhodopsin and TRP A): (embryonic stage 13, RNA in situ); (embryonic stage 15, RNA in situ); 3 more
- scrib (scribble): (embryonic stage 16, RNA in situ); (embryonic stage 14, RNA in situ); 2 more
- Phk-3 (Pherokine 3): (embryonic stage 15, RNA in situ); (embryonic stage 13, RNA in situ); 2 more
- ninaA (neither inactivation nor afterpotential A): (embryonic stage 15, RNA in situ); (embryonic stage 14, RNA in situ); 2 more
- CG14186 (uncharacterized protein): (embryonic stage 14, RNA in situ); (embryonic stage 13, RNA in situ); 2 more
- CG14591 (uncharacterized protein): (embryonic stage 15, RNA in situ); (embryonic stage 14, RNA in situ); 2 more
- Hs3st-A (Heparan sulfate 3-O sulfotransferase-A): (embryonic stage 16, RNA in situ); (embryonic stage 14, RNA in situ); 2 more
- Rab7 (Rab7): (third instar larval stage, in situ reporter) PMID:22844416
- RabX6 (RabX6): (third instar larval stage, in situ reporter) PMID:22844416
- knrl (knirps-like): (embryonic stage 15, RNA in situ); (embryonic stage 13, RNA in situ); 2 more
- Fas2 (Fasciclin 2): (embryonic stage 17, immunohistochemistry) PMID:11731450; (embryonic stage 15, immunohistochemistry) PMID:11731450; 1 more
- shg (shotgun): (embryonic stage 13, RNA in situ); (embryonic stage 16, RNA in situ); 2 more
- Rab30 (Rab30): (third instar larval stage, in situ reporter) PMID:22844416
- sna (snail): (embryonic stage 13, RNA in situ) PMID:1879366
- yellow-b (yellow-b): (embryonic stage 15, RNA in situ); (embryonic stage 14, RNA in situ); 2 more
- slow (slowdown): (embryonic stage 14, RNA in situ); (embryonic stage 16, RNA in situ); 2 more
- oc (ocelliless): (embryonic stage 13, immunohistochemistry) PMID:17785526; (embryonic stage 14, immunohistochemistry) PMID:17785526; 6 more
- ImpL2 (Ecdysone-inducible gene L2): (embryonic stage 16, RNA in situ); (embryonic stage 13, RNA in situ); 2 more
- chp (chaoptin): (larval stage, immunohistochemistry) PMID:22099462; (embryonic stage 16, RNA in situ); 3 more
- Rab8 (Rab8): (third instar larval stage, in situ reporter) PMID:22844416
- Obp56h (Odorant-binding protein 56h): (embryonic stage 15, RNA in situ); (embryonic stage 13, RNA in situ); 2 more
- Octbeta1R (Octopamine beta1 receptor): (embryonic stage 16, RNA in situ); (embryonic stage 14, RNA in situ); 2 more
- CG9391 (uncharacterized protein): (embryonic stage 15, RNA in situ); (embryonic stage 16, RNA in situ); 2 more
- CG9338 (uncharacterized protein): (embryonic stage 13, RNA in situ); (embryonic stage 16, RNA in situ); 2 more
- Rab27 (Rab27): (third instar larval stage, in situ reporter) PMID:22844416
- Gbeta76C (G protein beta subunit 76C): (embryonic stage 14, RNA in situ); (embryonic stage 13, RNA in situ); 2 more
- rtp (retinophilin): (embryonic stage 16, RNA in situ); (embryonic stage 14, RNA in situ); 2 more
- ninaB (neither inactivation nor afterpotential B): (embryonic stage 16, RNA in situ); (embryonic stage 14, RNA in situ); 2 more
- Rh3 (Rhodopsin 3): (larval stage, RNA in situ) PMID:2968518
- Kap3 (Kinesin associated protein 3): (embryonic stage 17, RNA in situ) PMID:12381871
- Rab18 (Rab18): (third instar larval stage, in situ reporter) PMID:22844416
- sens (senseless): (embryonic stage 15, RNA in situ); (embryonic stage 14, RNA in situ); 2 more
- Snoo (Sno oncogene): (embryonic stage 16, RNA in situ); (embryonic stage 15, RNA in situ); 2 more
- Rab39 (Rab39): (third instar larval stage, in situ reporter) PMID:22844416
- RabX4 (RabX4): (third instar larval stage, in situ reporter) PMID:22844416
- so (sine oculis): (third instar larval stage, in situ reporter) PMID:7910468; (embryonic stage 12, RNA in situ) PMID:10357938; 2 more
- Rab35 (Rab35): (third instar larval stage, in situ reporter) PMID:22844416
- Rab3 (Rab3): (third instar larval stage, in situ reporter) PMID:22844416
- inaD (inactivation no afterpotential D): (embryonic stage 15, RNA in situ); (embryonic stage 16, RNA in situ); 2 more
- Rab11 (Rab11): (third instar larval stage, in situ reporter) PMID:22844416
- CG18135 (uncharacterized protein): (embryonic stage 14, RNA in situ); (embryonic stage 15, RNA in situ); 2 more
- Ipp (Inositol polyphosphate 1-phosphatase): (embryonic stage 15, RNA in situ); (embryonic stage 16, RNA in situ); 2 more
- Rh5 (Rhodopsin 5): (larval stage, immunohistochemistry) PMID:22099462; (third instar larval stage, in situ reporter) PMID:27705783
- CG9717 (uncharacterized protein): (embryonic stage 14, RNA in situ); (embryonic stage 13, RNA in situ); 2 more
- Rab10 (Rab10): (third instar larval stage, in situ reporter) PMID:22844416
- CG3625 (uncharacterized protein): (embryonic stage 16, RNA in situ); (embryonic stage 15, RNA in situ); 2 more
- trpl (transient receptor potential-like): (larval stage, immunohistochemistry) PMID:22099462
- CG15118 (uncharacterized protein): (embryonic stage 14, RNA in situ); (embryonic stage 13, RNA in situ); 2 more
- Kr (Kruppel): (first instar larval stage, in situ reporter) PMID:10704882; (embryonic stage 16, RNA in situ) PMID:9159393; 15 more
- CG15544 (uncharacterized protein): (embryonic stage 15, RNA in situ); (embryonic stage 14, RNA in situ); 2 more
- ninaE (neither inactivation nor afterpotential E): (larval stage, RNA in situ) PMID:2968518
- Rab23 (Rab23): (embryonic stage 13, RNA in situ); (embryonic stage 14, RNA in situ); 3 more
- Ret (Ret oncogene): (embryonic stage 16, RNA in situ) PMID:11158593; (embryonic stage 17, RNA in situ) PMID:11158593
- Rab2 (Rab2): (third instar larval stage, in situ reporter) PMID:22844416
- spas (spastin): (embryonic stage 16, RNA in situ) PMID:12908108; (embryonic stage 17, RNA in situ) PMID:12908108
- Eaat2 (Excitatory amino acid transporter 2): (embryonic stage 16, northern) PMID:9989583; (embryonic stage 15, northern) PMID:9989583
- CG1572 (uncharacterized protein): (embryonic stage 13, RNA in situ); (embryonic stage 14, RNA in situ); 2 more
- Klp64D (Kinesin-like protein at 64D): (embryonic stage 17, RNA in situ) PMID:12381871
- Rh4 (Rhodopsin 4): (larval stage, RNA in situ) PMID:2968518
- Gdi (GDP dissociation inhibitor): (embryonic stage 14, RNA in situ); (embryonic stage 15, RNA in situ); 2 more
- Rab21 (Rab21): (third instar larval stage, in situ reporter) PMID:22844416
- nw (narrow): (embryonic stage 14, RNA in situ); (embryonic stage 13, RNA in situ); 2 more
- Culd (CUB and LDLa domain): (embryonic stage 15, RNA in situ); (embryonic stage 16, RNA in situ); 2 more
- Rab5 (Rab5): (third instar larval stage, in situ reporter) PMID:22844416
- Galphaq (G protein alpha subunit q): (embryonic stage 14, RNA in situ); (embryonic stage 17, RNA in situ) PMID:12040057; 4 more
- Rab4 (Rab4): (third instar larval stage, in situ reporter) PMID:22844416
- tgo (tango): (embryonic stage 13, RNA in situ); (embryonic stage 14, RNA in situ); 2 more
- inaC (inactivation no afterpotential C): (embryonic stage 14, RNA in situ); (embryonic stage 13, RNA in situ); 2 more
- gl (glass): (embryonic stage, immunohistochemistry) PMID:8187644; (embryonic stage 17, in situ reporter) PMID:2010085; 6 more
- santa-maria (scavenger receptor acting in neural tissue and majority of rhodopsin is absent): (embryonic stage 13, RNA in situ); (embryonic stage 14, RNA in situ); 2 more
- bero (belly roll): (embryonic stage 15, RNA in situ); (embryonic stage 14, RNA in situ); 2 more
- Dgk (Diacyl glycerol kinase): (embryonic stage 15, RNA in situ); (embryonic stage 16, RNA in situ); 3 more
- ey (eyeless): (embryonic stage 17, RT-PCR) PMID:9159393; (embryonic stage 12, RT-PCR) PMID:9159393; 1 more
- Rab26 (Rab26): (third instar larval stage, in situ reporter) PMID:22844416
- Pph13 (PvuII-PstI homology 13): (embryonic stage 16, RNA in situ); (embryonic stage 17, RNA in situ) PMID:10525194; 10 more
- Xport-B (exit protein of rhodopsin and TRP B): (embryonic stage 13, RNA in situ); (embryonic stage 15, RNA in situ); 2 more
- Sdc (Syndecan): (embryonic stage 14, RNA in situ); (embryonic stage 13, RNA in situ); 2 more
- Rab19 (Rab19): (third instar larval stage, in situ reporter) PMID:22844416
- Rab32 (Rab32): (third instar larval stage, in situ reporter) PMID:22844416
- rdgA (retinal degeneration A): (embryonic stage 16, RNA in situ); (embryonic stage 15, RNA in situ); 2 more
- pros (prospero): (embryonic stage 15, RNA in situ); (embryonic stage 13, RNA in situ); 2 more
- RabX1 (RabX1): (third instar larval stage, in situ reporter) PMID:22844416
- Arr1 (Arrestin 1): (larval stage, immunohistochemistry) PMID:22099462
- Rab6 (Rab6): (third instar larval stage, in situ reporter) PMID:22844416
- Rab14 (Rab14): (third instar larval stage, in situ reporter) PMID:22844416
- brwl (brickwall): (embryonic stage 16, RNA in situ); (embryonic stage 13, RNA in situ); 2 more
- Rab1 (Rab1): (third instar larval stage, in situ reporter) PMID:22844416
- peb (pebbled): (embryonic stage 13, RNA in situ); (embryonic stage 16, RNA in situ); 2 more
- sgl (sugarless): (embryonic stage 16, RNA in situ); (embryonic stage 13, RNA in situ); 2 more
- Tmx3 (Thioredoxin-related transmembrane protein 3): (embryonic stage 14, RNA in situ); (embryonic stage 15, RNA in situ); 2 more
- nudC (nudC): (embryonic stage 16, RNA in situ); (embryonic stage 14, RNA in situ); 2 more
- Rsph3 (Radial spoke head protein 3): (embryonic stage 16, RNA in situ); (embryonic stage 15, RNA in situ); 2 more
- Rh6 (Rhodopsin 6): (third instar larval stage, immunohistochemistry) PMID:27705783; (third instar larval stage, in situ reporter) PMID:27705783

Structure: Bolwig organ
Visual organ of the larva that is anchored to the basal surface of the thin epithelium of the dorsal pouch, lateral to the musculature of the pharynx (Green et al., 1993; Hartenstein et al., 2019). It consists of a dense cluster of approximately 12 photoreceptor neurons and no support cells (Green et al., 1993; Hartenstein et al., 2019). It is connected to the brain via the Bolwig nerve (Green et al., 1993).
Identifier: FBbt:00005805
Synonyms: Bolwig's organ; embryonic Bolwig's organ; embryonic visual system; larval Bolwig's organ; larval eye; stemmata organ
Parent terms: is a larval ocular segment sense organ; is a photoreceptor; is a internal sensillum; is a embryonic/larval head sensillum; is a anterior ectoderm derivative; part of late embryo
